maladjustment
Homo sapiens, DisGeNET, all sources

UMLS: C0281902
Class: Mental or Behavioral Dysfunction

Score below 0.1, mostly text-mined (13):
CCND1 BDNF CDKN2A EXT1 MECP2 PLN TSPAN31 SELPLG PDLIM7 ARHGAP32 NANS PLB1 H3P10
